microRNA set: thorax and anterior abdomen determination
Species: Homo sapiens
Database: miEAA, miRPathDB GO Biological process mature

microRNAs (1):
hsa-miR-181a-2-3p
